Organism: Drosophila melanogaster
Source: FlyBase phenotype annotations (phenotypic class, or the anatomical structure affected)

Genes whose perturbation gives this phenotype (3):
- oc (ocelliless): oc<9> PMID:1997208
- sli (slit): sli<2> PMID:1997208
- sim (single-minded): sim<2> PMID:1997208

Phenotype: larval ventral VUM motor neuron of abdominal 6 neuromere
Larval ventral VUM motor neuron with its soma in the abdominal 6 neuromere. It forms type II synapses to a muscle cell of abdominal 6 ventral oblique muscle 6 and a muscle cell of abdominal 6 ventral longitudinal muscle 1 and a muscle cell of abdominal 6 ventral oblique muscle 5 and a muscle cell of abdominal 6 ventral oblique muscle 1 and a muscle cell of abdominal 6 ventral oblique muscle 4 and a muscle cell of abdominal 6 ventral oblique muscle 2 and a muscle cell of abdominal 6 ventral longitudinal muscle 2.
Identifier: FBbt:00002253
Synonyms: A6 MNSNb/d-II; A6 ventral VUM MN; abdominal 6 MNSNb/d-II; abdominal 6 ventral VUM MN; abdominal 6 ventral VUM motor neuron; abdominal 6 VUM2 neuron
Parent terms: is a larval abdominal 6 neuron; is a larval A1-7-innervating ventral VUM motor neuron
